ClinVar Gene-Phenotype Associations
Organism: Homo sapiens
Source: Harmonizome
SNP-phenotype associations curated by ClinVar users from various sources

## Reticular dysgenesis
A severe combined immunodeficiency that is the most severe form of SCID and is caused by mutations in the gene encoding mitochondrial adenylate kinase 2. It is characterized by congenital agranulocytosis, lymphopenia, and lymphoid and thymic hypoplasia with absent cellular and humoral immunity functions. (Human Disease Ontology, DOID_0060020)
Genes: AK2

## Myopathy with tubular aggregates
Genes: STIM1

## Metachromatic leukodystrophy, juvenile type
Genes: ARSA

## Asphyxiating thoracic dystrophy 2
Genes: IFT80

## Beta thalassemia major
Beta-thalassemia (BT) major is a severe early-onset form of BT (see this term) characterized by severe anemia requiring regular red blood cell transfusions. (Orphanet Rare Disease Ontology, Orphanet_231214)
Genes: HBB

## Brachydactyly type B2
Genes: NOG

## AMELOGENESIS IMPERFECTA, HYPOMATURATION TYPE, IIA4
Genes: ODAPH

## Groenouw corneal dystrophy type I
Genes: TGFBI

## MYH-associated polyposis
Genes: MUTYH

## Emery-Dreifuss muscular dystrophy 1, X-linked
Genes: EMD

## Generalized epilepsy with febrile seizures plus 3
Genes: GABRG2

## Endometrial carcinoma
A endometrial cancer that is located_in the tissue lining the uterus. (Human Disease Ontology, DOID_2871)
Genes: PTEN

## Emery-dreifuss muscular dystrophy 6
Genes: FHL1

## Becker muscular dystrophy
OMIM mapping confirmed by DO. [SN]. (Human Disease Ontology, DOID_9883)
Genes: DMD

## Dilated cardiomyopathy 1M
Genes: CSRP3

## Megalencephalic leukoencephalopathy with subcortical cysts 1
Genes: MLC1

## Immunodeficiency 24
Genes: CTPS1

## Hemolytic anemia, nonspherocytic, due to glucose phosphate isomerase deficiency
Genes: GPI

## Tyrosinemia type I
A tyrosinemia that has_material_basis_in deficiency of the enzyme fumarylacetoacetate hydrolase resulting in an increase in fumarylacetoacetate which inhibits previous steps in tyrosine degradation leading to an accumulation of tyrosine in the body. (Human Disease Ontology, DOID_0050726)
Genes: FAH

## Centromeric instability of chromosomes 1,9 and 16 and immunodeficiency
Genes: DNMT3B

## Pili torti-deafness syndrome
Genes: BCS1L

## Thyroid hormone resistance, selective pituitary
Genes: THRB

## Charcot-Marie-Tooth disease, X-linked dominant, 6
Genes: PDK3

## Pseudoachondroplastic spondyloepiphyseal dysplasia syndrome
Genes: COMP

## Age-related macular degeneration 11
Genes: CST3

## Mental retardation, autosomal recessive 47
Genes: FMN2

## Loeys-Dietz syndrome, type 2
Genes: TGFBR2

## OSTEOGENESIS IMPERFECTA, TYPE IIC
Genes: COL1A1

## Congenital microvillous atrophy
Genes: MYO5B

## Lipodystrophy, familial partial, type 3
Genes: PPARG

